Organism: Homo sapiens
Source: Harmonizome dataset Pathway Commons Protein-Protein Interactions
Set type: interacting protein
Association: protein-protein associations from low-throughput or high-throughput protein-protein interaction data
Measurement: association by data aggregation

Genes (68):
- RUVBL2 (RuvB like AAA ATPase 2)
- EFNA1 (ephrin A1)
- CDK6 (cyclin dependent kinase 6)
- TUBB (tubulin beta class I)
- EFNB1 (ephrin B1)
- RIN2 (Ras and Rab interactor 2)
- HNRNPA2B1 (heterogeneous nuclear ribonucleoprotein A2/B1)
- RUFY1 (RUN and FYVE domain containing 1)
- PCNA (proliferating cell nuclear antigen)
- TUBA1A (tubulin alpha 1a)
- LCK (LCK proto-oncogene, Src family tyrosine kinase)
- SNRPA (small nuclear ribonucleoprotein polypeptide A)
- MCM6 (minichromosome maintenance complex component 6)
- CRK (CRK proto-oncogene, adaptor protein)
- EEF2 (eukaryotic translation elongation factor 2)
- ACTN4 (actinin alpha 4)
- ADAM10 (ADAM metallopeptidase domain 10)
- HSPA8 (heat shock protein family A (Hsp70) member 8)
- RUFY2 (RUN and FYVE domain containing 2)
- NGEF (neuronal guanine nucleotide exchange factor)
- HSP90AA1 (heat shock protein 90 alpha family class A member 1)
- MYL12A (myosin light chain 12A)
- GAPDH (glyceraldehyde-3-phosphate dehydrogenase)
- SNRPB (small nuclear ribonucleoprotein polypeptides B and B1)
- UBE4B (ubiquitination factor E4B)
- SRC (SRC proto-oncogene, non-receptor tyrosine kinase)
- CBL (Cbl proto-oncogene)
- HSPA9 (heat shock protein family A (Hsp70) member 9)
- EFNA5 (ephrin A5)
- RAC1 (Rac family small GTPase 1)
- HSPA4 (heat shock protein family A (Hsp70) member 4)
- PIM1 (Pim-1 proto-oncogene, serine/threonine kinase)
- MTR (5-methyltetrahydrofolate-homocysteine methyltransferase)
- UBC (ubiquitin C)
- TP53 (tumor protein p53)
- CDKN2A (cyclin dependent kinase inhibitor 2A)
- RHOC (ras homolog family member C)
- PDCD6 (programmed cell death 6)
- STAT3 (signal transducer and activator of transcription 3)
- FYN (FYN proto-oncogene, Src family tyrosine kinase)
- FGR (FGR proto-oncogene, Src family tyrosine kinase)
- EFNA2 (ephrin A2)
- EFNA4 (ephrin A4)
- RHOB (ras homolog family member B)
- VAV2 (vav guanine nucleotide exchange factor 2)
- LYN (LYN proto-oncogene, Src family tyrosine kinase)
- CALM1 (calmodulin 1)
- HSP90AB1 (heat shock protein 90 alpha family class B member 1)
- ACTG1 (actin gamma 1)
- EFNB2 (ephrin B2)
- ACTB (actin beta)
- TUBA1C (tubulin alpha 1c)
- TUBB4B (tubulin beta 4B class IVb)
- MMRN1 (multimerin 1)
- RBM18 (RNA binding motif protein 18)
- HCK (HCK proto-oncogene, Src family tyrosine kinase)
- BLK (BLK proto-oncogene, Src family tyrosine kinase)
- ACLY (ATP citrate lyase)
- HNRNPC (heterogeneous nuclear ribonucleoprotein C)
- ABL1 (ABL proto-oncogene 1, non-receptor tyrosine kinase)
- RHOA (ras homolog family member A)
- CDK5 (cyclin dependent kinase 5)
- VAV3 (vav guanine nucleotide exchange factor 3)
- YES1 (YES proto-oncogene 1, Src family tyrosine kinase)
- EPHA7 (EPH receptor A7)
- SRPK1 (SRSF protein kinase 1)
- USP26 (ubiquitin specific peptidase 26)
- EFNA3 (ephrin A3)

Gene list: EPHA3
EPH receptor A3. This gene belongs to the ephrin receptor subfamily of the protein-tyrosine kinase family. EPH and EPH-related receptors have been implicated in mediating developmental events, particularly in the nervous system. Receptors in the EPH subfamily typically have a single kinase domain and an extracellular region containing a Cys-rich domain and 2 fibronectin type III repeats. The ephrin receptors are divided into 2 groups based on the similarity of their extracellular domain sequences and their affinities for binding ephrin-A and ephrin-B ligands. This gene encodes a protein that binds ephrin-A ligands. Two alternatively spliced transcript variants have been described for this gene. [provided by RefSeq, Jul 2008] (NCBI Entrez Gene Database, 2042)
Link: http://www.ncbi.nlm.nih.gov/gene/2042
